Curated Gene Ontology annotations of one organism
Evidence codes: ISS sequence or structural similarity

mitochondrial inner membrane (cellular component, GO:0005743)
- MT-CYB (Cytochrome b): located in, ISS

Organism: Spermophilopsis leptodactylus
